Organism: Homo sapiens
Source: Harmonizome dataset Roadmap Epigenomics Histone Modification Site Profiles
Set type: histone modification site profile
Association: gene-histone modification site profile associations by modification of histone near gene in cell or tissue
Measurement: histone DNA-binding by ChIP-seq

Genes (79):
SNORD66, EPB41L1, MIR4685, MIR3666, MIR22, SNORD119, RAB41, SPHAR, GPR146, RPA4, MIRLET7D, MIR103A2, MIR643, SNORD88B, TCP10L, SCARNA7, MIR1287, MIR4315-1, LOC728024, SNORD22, OCLM, MIR299, SNORD31, NRON, MIR4672,
MIR641, MIR4467, GDI1, FKBP2, TMED10P1, CCDC125, MIR4657, MGAT5, MIR4315-2, DENND2A, MIR127, SNORD83A, DQX1, MIR769, ZMAT2, MIR671, MIR500B, R3HDM2, RBPJ, MIR1343, MIR487A, DPRXP4, CDCA3, SNORD116-16, SNORD35A,
SNORD97, SNORA10, SNORD103C, SNORD34, DTX2P1-UPK3BP1-PMS2P11, CDR1, MIR4653, MIR4712, MIR553, SNORA55, SNORA14A, LXN, ADAM21, LOC100130705, HUS1B, MIR30B, ANKRD36BP1, SCARNA5, OR7E2P, MIR103B2, RPL13P5, CTAGE7P, POLA1, MIR5047, SNORA11B,
SNORD124, CYCSP52, DNAJB7, SH3GL1P2

Gene list: H3K36me3_Adipose Nuclei
